Macaca mulatta: curated Gene Ontology annotations (part 8 of 8)
Source: UniProt-GOA
Evidence codes: EXP inferred from experiment; IDA direct assay; IEP expression pattern; IMP mutant phenotype; IPI physical interaction; ISS sequence or structural similarity; NAS non-traceable author statement; TAS traceable author statement

beta3-adrenergic receptor activity (molecular function, GO:0015052)
- ADRB3: enables, ISS

bicarbonate transmembrane transporter activity (molecular function, GO:0015106)
- CFTR: enables, ISS

biotin transmembrane transporter activity (molecular function, GO:0015225)
- ABCG2: enables, ISS

bubble DNA binding (molecular function, GO:0000405)
- HMGB1: enables, ISS

butanol dehydrogenase (NAD+) activity (molecular function, GO:1990362)
- ADH1A: enables, EXP PMID:1618764

cAMP binding (molecular function, GO:0030552)
- PDE10A: enables, ISS

cAMP response element binding (molecular function, GO:0035497)
- HMGA2: enables, ISS

cGMP binding (molecular function, GO:0030553)
- PDE2A3: enables, ISS
- PDE11A: enables, ISS

calcium ion binding (molecular function, GO:0005509)
- PLSCR1: enables, ISS
- SPOCK1: enables, ISS
- TNNC1 (Troponin C, slow skeletal and cardiac muscles): enables, ISS
- SELL: enables, ISS
- CLEC3B: enables, ISS
- GJB2: enables, ISS
- PPP3CB: enables, ISS

calcium-activated potassium channel activity (molecular function, GO:0015269)
- KCNMA1: enables, ISS

calmodulin binding (molecular function, GO:0005516)
- FAS: enables, ISS
- PPP3CB: enables, ISS

calmodulin-dependent protein phosphatase activity (molecular function, GO:0033192)
- PPM1F: enables, ISS

cannabinoid receptor activity (molecular function, GO:0004949)
- CNR1: enables, ISS

carbohydrate binding (molecular function, GO:0030246)
- CD34: enables, ISS

carbon dioxide transmembrane transporter activity (molecular function, GO:0035379)
- RHCG: enables, ISS
- RHBG: enables, ISS

carbonate dehydratase activity (molecular function, GO:0004089)
- CA1: enables, ISS

cardiolipin binding (molecular function, GO:1901612)
- RPE65: enables, ISS

catechol O-methyltransferase activity (molecular function, GO:0016206)
- TOMT: enables, ISS

cell adhesion mediator activity (molecular function, GO:0098631)
- NLGN4X: enables, ISS
- NLGN3: enables, ISS

cell adhesion molecule binding (molecular function, GO:0050839)
- CXADR: enables, ISS

channel activity (molecular function, GO:0015267)
- BAX: enables, ISS

chemoattractant activity (molecular function, GO:0042056)
- CCL3: enables, ISS

chemokine activity (molecular function, GO:0008009)
- CXCL10: enables, ISS
- CCL3: enables, ISS

chemokine receptor binding (molecular function, GO:0042379)
- CCL21 (C-C motif chemokine 21): enables, ISS

chitin binding (molecular function, GO:0008061)
- CHI3L1: enables, ISS

chloride channel activity (molecular function, GO:0005254)
- CFTR: enables, ISS
- GABRB2: enables, ISS

chloride channel inhibitor activity (molecular function, GO:0019869)
- CFTR: enables, ISS

chloride channel regulator activity (molecular function, GO:0017081)
- CHRNA7: enables, ISS

chloride transmembrane transporter activity (molecular function, GO:0015108)
- CFTR: enables, ISS

cholesterol binding (molecular function, GO:0015485)
- APOD: enables, ISS

cholinesterase activity (molecular function, GO:0004104)
- BCHE: enables, ISS

chondroitin sulfate binding (molecular function, GO:0035374)
- DPYSL3: enables, ISS
- ADGRE2: enables, ISS

chromatin DNA binding (molecular function, GO:0031490)
- PPARGC1A: enables, ISS

chromatin binding (molecular function, GO:0003682)
- PPARG: enables, ISS
- MED1: enables, ISS
- GPER1: enables, ISS
- SOX9: enables, ISS
- PELP1: enables, ISS
- EGFR: enables, ISS

chromatin-protein adaptor activity (molecular function, GO:0140463)
- MDC1: enables, ISS

cis-regulatory region sequence-specific DNA binding (molecular function, GO:0000987)
- SOX9: enables, ISS
- HMGB2: enables, ISS

coenzyme A diphosphatase activity (molecular function, GO:0010945)
- NUDT7: enables, ISS

collagen binding (molecular function, GO:0005518)
- ADGRG1: enables, ISS

complement component C5a receptor activity (molecular function, GO:0004878)
- C5AR1: enables, ISS

connexin binding (molecular function, GO:0071253)
- CXADR: enables, ISS

copper ion binding (molecular function, GO:0005507)
- IL1A: enables, ISS
- SNCA: enables, ISS
- ANG: enables, ISS
- SOD1: enables, ISS
- TP53: enables, ISS
- PRNP: enables, ISS

coreceptor activity (molecular function, GO:0015026)
- RAMP2: enables, ISS

corticotrophin-releasing factor receptor activity (molecular function, GO:0015056)
- CRHR1: enables, ISS

creatine kinase activity (molecular function, GO:0004111)
- CKM: enables, ISS

cyanamide hydratase activity (molecular function, GO:0018820)
- CA1: enables, ISS

cysteine-type endopeptidase activator activity involved in apoptotic process (molecular function, GO:0008656)
- CTSH: enables, ISS

cysteine-type endopeptidase activity (molecular function, GO:0004197)
- CTSH: enables, ISS

cysteine-type endopeptidase inhibitor activity (molecular function, GO:0004869)
- SPOCK1: enables, ISS

cysteine-type endopeptidase inhibitor activity involved in apoptotic process (molecular function, GO:0043027)
- GAS6: enables, ISS

cysteine-type peptidase activity (molecular function, GO:0008234)
- CTSH: enables, ISS

cytidine deaminase activity (molecular function, GO:0004126)
- APOBEC3G: enables, ISS
- APOBEC3H: enables, IDA PMID:16571802

cytochrome-c oxidase activity (molecular function, GO:0004129)
- MT-CO2: enables, ISS; contributes to, ISS

cytokine activity (molecular function, GO:0005125)
- TIMP1: enables, ISS

cytoskeletal adaptor activity (molecular function, GO:0008093)
- GAS2L2: enables, ISS
- GAS2L1: enables, ISS

cytoskeletal protein binding (molecular function, GO:0008092)
- NEBL: enables, ISS

dolichyl-diphosphooligosaccharide-protein glycotransferase activity (molecular function, GO:0004579)
- STT3B: enables, ISS
- STT3A: enables, ISS

dopachrome isomerase activity (molecular function, GO:0004167)
- MIF: enables, ISS

double-stranded DNA binding (molecular function, GO:0003690)
- HMGB2: enables, ISS

double-stranded RNA binding (molecular function, GO:0003725)
- Q3BBY1: enables, ISS
- OAS1: enables, ISS

efflux transmembrane transporter activity (molecular function, GO:0015562)
- ABCG2: enables, ISS

endopeptidase activity (molecular function, GO:0004175)
- LOC719235: enables, ISS
- CTSH: enables, ISS

enterobactin binding (molecular function, GO:1903981)
- ALB: enables, ISS

enzyme binding (molecular function, GO:0019899)
- EIF4E: enables, ISS
- PPP3CB: enables, ISS

enzyme-substrate adaptor activity (molecular function, GO:0140767)
- PPP1R10: enables, ISS

ephrin receptor activity (molecular function, GO:0005003)
- EPHA4: enables, ISS

epidermal growth factor receptor binding (molecular function, GO:0005154)
- PLSCR1: enables, ISS
- TGFA: enables, ISS

erythropoietin receptor binding (molecular function, GO:0005128)
- EPO: enables, ISS

estrogen 16-alpha-hydroxylase activity (molecular function, GO:0101020)
- CYP1A1: enables, ISS

estrogen 2-hydroxylase activity (molecular function, GO:0101021)
- CYP1A1: enables, ISS

eukaryotic initiation factor 4E binding (molecular function, GO:0008190)
- ANGEL1: enables, ISS
- EIF4G1: enables, ISS
- EIF4EBP1: enables, ISS

eukaryotic initiation factor 4G binding (molecular function, GO:0031370)
- EIF4E: enables, ISS

extracellular matrix binding (molecular function, GO:0050840)
- ADGRG1: enables, ISS

fatty acid binding (molecular function, GO:0005504)
- ALB: enables, ISS

fatty acid elongase activity (molecular function, GO:0009922)
- ELOVL4: enables, ISS

follicle-stimulating hormone activity (molecular function, GO:0016913)
- CGA: enables, ISS

four-way junction DNA binding (molecular function, GO:0000400)
- HMGB3: enables, ISS
- HMGB1: enables, ISS
- HMGB2: enables, ISS

fructose 1,6-bisphosphate 1-phosphatase activity (molecular function, GO:0042132)
- FBP1: enables, ISS

galactosylceramidase activity (molecular function, GO:0004336)
- GALC: enables, EXP PMID:9192853; enables, ISS

gamma-tubulin binding (molecular function, GO:0043015)
- KIR1D: enables, ISS

gap junction channel activity (molecular function, GO:0005243)
- GJB2: enables, ISS

geranylgeranyl diphosphate reductase activity (molecular function, GO:0102067)
- AKR1C1: enables, ISS

glucuronosyltransferase activity (molecular function, GO:0015020)
- Q95KM4 (UDP-glucuronosyltransferase): enables, IDA PMID:12051676

glutathione transferase activity (molecular function, GO:0004364)
- GSTP1: enables, ISS

growth factor activity (molecular function, GO:0008083)
- TGFA: enables, ISS

guanyl-nucleotide exchange factor activity (molecular function, GO:0005085)
- ARHGEF15: enables, ISS

heme binding (molecular function, GO:0020037)
- CYP17A1: enables, ISS
- CYP2E1: enables, ISS

heparan sulfate binding (molecular function, GO:1904399)
- PPIA: enables, ISS

heparan sulfate proteoglycan binding (molecular function, GO:0043395)
- APOE: enables, ISS

heparin binding (molecular function, GO:0008201)
- CXCL8: enables, ISS
- CLEC3B: enables, ISS
- ANG: enables, ISS
- APOE: enables, ISS
- ADGRG1: enables, ISS

histone binding (molecular function, GO:0042393)
- TBL1Y: enables, ISS

histone reader activity (molecular function, GO:0140566)
- MDC1: enables, ISS

hormone activity (molecular function, GO:0005179)
- APM1: enables, ISS
- BGLAP: enables, ISS

hyaluronan synthase activity (molecular function, GO:0050501)
- HAS2: enables, ISS

hyaluronic acid binding (molecular function, GO:0005540)
- HYAL2: enables, ISS

hyaluronoglucuronidase activity (molecular function, GO:0033906)
- HYAL2: enables, ISS

hyalurononglucosaminidase activity (molecular function, GO:0004415)
- HYAL1: enables, ISS
- HYAL2: enables, ISS

hypotaurine monooxygenase activity (molecular function, GO:0047822)
- FMO3: enables, ISS

identical protein binding (molecular function, GO:0042802)
- TRIM5: enables, IPI with UniProtKB:Q0PF16 PMID:16254380
- TGFB3: enables, ISS
- DPYSL3: enables, ISS
- MSTN: enables, ISS
- SLC6A4: enables, ISS
- DEFB1: enables, ISS
- SNCA: enables, ISS
- FBP1: enables, ISS
- APOE: enables, ISS
- MLC1: enables, ISS

insulin binding (molecular function, GO:0043559)
- INSR: enables, ISS

insulin receptor activity (molecular function, GO:0005009)
- INSR: enables, ISS

insulin receptor substrate binding (molecular function, GO:0043560)
- INSR: enables, ISS

insulin-like growth factor binding (molecular function, GO:0005520)
- IGF2R: enables, ISS
- IGF1R: enables, ISS

integrin binding (molecular function, GO:0005178)
- SLC6A4: enables, ISS
- CD151: enables, ISS
- IL1B: enables, ISS
- PPIA: enables, ISS

interleukin-8 receptor binding (molecular function, GO:0005153)
- CXCL8: enables, ISS

intracellularly ATP-gated chloride channel activity (molecular function, GO:0005260)
- CFTR: enables, ISS

inward rectifier potassium channel activity (molecular function, GO:0005242)
- KCNJ2: enables, ISS

ketoreductase activity (molecular function, GO:0045703)
- AKR1C1: enables, ISS

ketosteroid monooxygenase activity (molecular function, GO:0047086)
- AKR1C1: enables, ISS

kinase activity (molecular function, GO:0016301)
- CCL3: enables, ISS

leptin receptor activity (molecular function, GO:0038021)
- LEPR: enables, ISS

leukotriene-B4 20-monooxygenase activity (molecular function, GO:0050051)
- CYP4F11: enables, ISS

lipid binding (molecular function, GO:0008289)
- BAX: enables, ISS

lipopolysaccharide binding (molecular function, GO:0001530)
- DEFB118: enables, ISS

lipoprotein lipase activity (molecular function, GO:0004465)
- LPL: enables, ISS

low-density lipoprotein particle binding (molecular function, GO:0030169)
- PCSK9: enables, ISS

low-density lipoprotein particle receptor binding (molecular function, GO:0050750)
- APOE: enables, ISS

manganese ion binding (molecular function, GO:0030145)
- SOD2: enables, ISS

mast cell secretagogue receptor activity (molecular function, GO:1990595)
- MRGPRX2: enables, ISS

mechanoreceptor activity (molecular function, GO:0140897)
- APLNR: enables, ISS

metal ion binding (molecular function, GO:0046872)
- FBP1: enables, ISS

metalloaminopeptidase activity (molecular function, GO:0070006)
- ENPEP: enables, ISS

metallodipeptidase activity (molecular function, GO:0070573)
- DPEP1: enables, ISS

metalloendopeptidase activity (molecular function, GO:0004222)
- MME: enables, ISS

metalloendopeptidase inhibitor activity (molecular function, GO:0008191)
- TIMP1: enables, ISS
- SPOCK1: enables, ISS

methylglyoxal synthase activity (molecular function, GO:0008929)
- TPI1: enables, ISS

miRNA binding (molecular function, GO:0035198)
- HNRNPA1: enables, ISS

microfilament motor activity (molecular function, GO:0000146)
- MYO1B: enables, ISS

microtubule binding (molecular function, GO:0008017)
- GAS2L2: enables, ISS
- GAS2L1: enables, ISS

minor groove of adenine-thymine-rich DNA binding (molecular function, GO:0003680)
- HMGA2: enables, ISS

modified amino acid binding (molecular function, GO:0072341)
- DPEP1: enables, ISS

molecular condensate scaffold activity (molecular function, GO:0140693)
- TP53: enables, ISS

molecular sensor activity (molecular function, GO:0140299)
- NLRP3: enables, ISS

monoatomic cation channel activity (molecular function, GO:0005261)
- SLC6A4: enables, ISS

monosaccharide binding (molecular function, GO:0048029)
- FBP1: enables, ISS

morphine receptor activity (molecular function, GO:0038047)
- OPRM1: enables, ISS

neuropeptide hormone activity (molecular function, GO:0005184)
- VIP: enables, ISS

neuropeptide receptor activity (molecular function, GO:0008188)
- NPSR1: enables, ISS

nitric-oxide synthase activity (molecular function, GO:0004517)
- NOS2: enables, ISS

nitrite reductase activity (molecular function, GO:0098809)
- NGB: enables, ISS

non-sequence-specific DNA binding, bending (molecular function, GO:0044378)
- HMGB1: enables, ISS
- HMGB2: enables, ISS

norepinephrine binding (molecular function, GO:0051380)
- ADRB3: contributes to, ISS

nuclear estrogen receptor activity (molecular function, GO:0030284)
- GPER1: enables, ISS

nuclear estrogen receptor binding (molecular function, GO:0030331)
- NKX3-1: enables, ISS

nuclear receptor activity (molecular function, GO:0004879)
- NR1I2: enables, ISS
- PPARG: enables, ISS
- AR: enables, ISS
- NKX3-1: enables, ISS

nuclear receptor binding (molecular function, GO:0016922)
- NR0B1: enables, ISS

nuclear thyroid hormone receptor binding (molecular function, GO:0046966)
- MED1: enables, ISS

nucleosomal DNA binding (molecular function, GO:0031492)
- HMGA2: enables, ISS

oligosaccharide binding (molecular function, GO:0070492)
- SELL: enables, ISS

oligosaccharyltransferase complex binding (molecular function, GO:0062062)
- TUSC3: enables, ISS

outward rectifier potassium channel activity (molecular function, GO:0015271)
- KCNK2: enables, ISS

oxidoreductase activity, acting on NAD(P)H, quinone or similar compound as acceptor (molecular function, GO:0016655)
- AKR1C1: enables, ISS

oxidoreductase activity, acting on paired donors, with incorporation or reduction of molecular oxygen, reduced flavin or flavoprotein as one donor, and incorporation of one atom of oxygen (molecular function, GO:0016712)
- CYP1A1: enables, ISS
- CYP2E1: enables, ISS

oxidoreductase activity, acting on the CH-OH group of donors, NAD or NADP as acceptor (molecular function, GO:0016616)
- PRXL2B: enables, ISS PMID:18006499

oxygen binding (molecular function, GO:0019825)
- ALB: contributes to, ISS
- NGB: enables, ISS

oxytocin receptor activity (molecular function, GO:0004990)
- OXTR: enables, ISS

pattern recognition receptor activity (molecular function, GO:0038187)
- TRIM5: enables, ISS
- CLEC7A: enables, ISS

peptidase activity (molecular function, GO:0008233)
- LOC719235: enables, ISS

peptide antigen binding (molecular function, GO:0042605)
- drb1: enables, ISS

peptide binding (molecular function, GO:0042277)
- MME: enables, ISS
- CRIP1: enables, ISS

peptidyl-prolyl cis-trans isomerase activity (molecular function, GO:0003755)
- PPIB: enables, ISS
- PPIA: enables, ISS

phenylethanolamine N-methyltransferase activity (molecular function, GO:0004603)
- PNMT (Phenylethanolamine N-methyltransferase): enables, IDA PMID:13863458

phenylpyruvate tautomerase activity (molecular function, GO:0050178)
- MIF: enables, ISS

phosphatase binding (molecular function, GO:0019902)
- MAGI2: enables, ISS

phosphatidate cytidylyltransferase activity (molecular function, GO:0004605)
- CDS1: enables, ISS

phosphatidylcholine binding (molecular function, GO:0031210)
- RPE65: enables, ISS

phosphatidylinositol 3-kinase binding (molecular function, GO:0043548)
- TYRO3: enables, ISS
- INSR: enables, ISS

phosphatidylinositol phosphate binding (molecular function, GO:1901981)
- NLRP3: enables, ISS

phosphatidylinositol-3,4,5-trisphosphate binding (molecular function, GO:0005547)
- FUNDC2: enables, ISS
- MYO1B: enables, ISS

phosphatidylinositol-3-phosphate phosphatase activity (molecular function, GO:0004438)
- MTMR1: enables, ISS

phosphatidylinositol-4,5-bisphosphate binding (molecular function, GO:0005546)
- DEFB4A: enables, ISS
- KCNJ2: enables, ISS
- MYO1B: enables, ISS

phosphatidylinositol-4,5-bisphosphate phospholipase C activity (molecular function, GO:0004435)
- PLCB2 (1-phosphatidylinositol 4,5-bisphosphate phosphodiesterase): enables, ISS
- PLCB1 (1-phosphatidylinositol 4,5-bisphosphate phosphodiesterase): enables, ISS
- PLCG2: enables, ISS

phosphatidylinositol-4-phosphate binding (molecular function, GO:0070273)
- NLRP3: enables, ISS

phosphatidylserine binding (molecular function, GO:0001786)
- RPE65: enables, ISS
- GAS6: enables, ISS

phospholipase activator activity (molecular function, GO:0016004)
- CCL3: enables, ISS

phospholipase binding (molecular function, GO:0043274)
- PLA2R1: enables, ISS

phospholipid scramblase activity (molecular function, GO:0017128)
- PLSCR1: enables, ISS

phosphoprotein binding (molecular function, GO:0051219)
- LRP11 (Low-density lipoprotein receptor-related protein 11): enables, ISS

potassium channel regulator activity (molecular function, GO:0015459)
- KCNS1: enables, ISS

potassium ion leak channel activity (molecular function, GO:0022841)
- KCNK2: enables, ISS

promoter-specific chromatin binding (molecular function, GO:1990841)
- TP53: enables, ISS

prostaglandin E receptor activity (molecular function, GO:0004957)
- HPGD: enables, ISS
- PTGER4: enables, ISS

prostaglandin F synthase activity (molecular function, GO:0047017)
- PRXL2B: enables, ISS PMID:18006499

prostaglandin-D synthase activity (molecular function, GO:0004667)
- PTGDS: enables, ISS

prostaglandin-I synthase activity (molecular function, GO:0008116)
- PTGIS: enables, ISS

protein binding (molecular function, GO:0005515)
- TRIM5: enables, IPI with UniProtKB:Q13501 PMID:20357094; enables, IPI with UniProtKB:P35998 PMID:22078707; enables, IPI with UniProtKB:P46471 PMID:22078707
- TGFB1: enables, ISS
- BECN1: enables, IPI with UniProtKB:Q0PF16 PMID:25127057
- CRTAP: enables, ISS
- TBL1Y: enables, ISS

protein disulfide isomerase activity (molecular function, GO:0003756)
- PDIA4: enables, ISS

protein domain specific binding (molecular function, GO:0019904)
- ANGEL1: enables, ISS
- NR0B1: enables, ISS

protein heterodimerization activity (molecular function, GO:0046982)
- APOA2: enables, ISS

protein homodimerization activity (molecular function, GO:0042803)
- NRF1: enables, ISS
- ACTN1: enables, ISS
- DNM1L: enables, ISS
- TGFB2: enables, ISS
- TYROBP: enables, ISS
- ANG: enables, ISS
- NR0B1: enables, ISS
- APOA1: enables, ISS
- CHRNA7: enables, ISS
- TPI1: enables, ISS
- FOXP2: enables, ISS

protein kinase activity (molecular function, GO:0004672)
- RIPK1: enables, ISS
- CCL3: enables, ISS
- RIPK3: enables, ISS (part of necroptotic signaling pathway)

protein phosphatase 2B binding (molecular function, GO:0030346)
- SOD1: enables, ISS
- PPP3CB: enables, ISS

protein phosphatase regulator activity (molecular function, GO:0019888)
- PPP1R10: enables, ISS

protein serine kinase activity (molecular function, GO:0106310)
- STK4: enables, ISS
- DSTYK: enables, ISS

protein serine/threonine kinase activator activity (molecular function, GO:0043539)
- CD40LG: enables, ISS
- CCND1: enables, ISS

protein serine/threonine kinase activity (molecular function, GO:0004674)
- STK4: enables, ISS
- RIPK3: enables, ISS
- MOS: enables, ISS

protein serine/threonine phosphatase activity (molecular function, GO:0004722)
- PPM1F: enables, ISS

protein tyrosine kinase activity (molecular function, GO:0004713)
- DSTYK: enables, ISS
- TYRO3: enables, ISS
- EGFR: enables, ISS

protein-containing complex binding (molecular function, GO:0044877)
- MYC: enables, ISS
- MLC1: enables, ISS

protein-folding chaperone binding (molecular function, GO:0051087)
- SOD1: enables, ISS

protein-macromolecule adaptor activity (molecular function, GO:0030674)
- GAS6: enables, ISS

protein-malonyllysine demalonylase activity (molecular function, GO:0036054)
- SIRT5: enables, ISS

protein-succinyllysine desuccinylase activity (molecular function, GO:0036055)
- SIRT5: enables, ISS

proton-dependent oligopeptide secondary active transmembrane transporter activity (molecular function, GO:0005427)
- CDH17: enables, ISS

pyridoxal phosphate binding (molecular function, GO:0030170)
- ALB: enables, ISS

receptor antagonist activity (molecular function, GO:0048019)
- ASIP: enables, ISS

receptor ligand activity (molecular function, GO:0048018)
- GAS6: enables, ISS

receptor signaling protein tyrosine kinase inhibitor activity (molecular function, GO:0030294)
- HYAL2: enables, ISS

receptor tyrosine kinase binding (molecular function, GO:0030971)
- LRP4: enables, ISS

retinal dehydrogenase (NAD+) activity (molecular function, GO:0001758)
- AKR1C1: enables, ISS

riboflavin transmembrane transporter activity (molecular function, GO:0032217)
- ABCG2: enables, ISS

scaffold protein binding (molecular function, GO:0097110)
- LRP4: enables, ISS

sequence-specific DNA binding (molecular function, GO:0043565)
- TFAP2B: enables, ISS
- ESR1: enables, ISS
- NLRP3: enables, ISS
- SOX9: enables, ISS

serine-type endopeptidase activity (molecular function, GO:0004252)
- CTSH: enables, ISS
- PROC: enables, ISS

serine-type peptidase activity (molecular function, GO:0008236)
- HPN: enables, ISS

serotonin binding (molecular function, GO:0051378)
- SLC6A4: enables, ISS

serotonin:sodium:chloride symporter activity (molecular function, GO:0005335)
- SLC6A4: enables, IDA PMID:11223167

signaling adaptor activity (molecular function, GO:0035591)
- NLRP3: enables, ISS

signaling receptor activity (molecular function, GO:0038023)
- PLA2R1: enables, ISS

signaling receptor binding (molecular function, GO:0005102)
- TGFB2: enables, ISS
- ANG: enables, ISS
- APM1: enables, ISS
- GAS6: enables, ISS

signaling receptor complex adaptor activity (molecular function, GO:0030159)
- MAGI2: enables, ISS

single-stranded DNA binding (molecular function, GO:0003697)
- HMGB2: enables, ISS

small GTPase binding (molecular function, GO:0031267)
- ATP6AP1: enables, ISS

sodium ion binding (molecular function, GO:0031402)
- SLC6A4: enables, ISS

solute:inorganic anion antiporter activity (molecular function, GO:0005452)
- SLC22A6: enables, ISS

steroid 17-alpha-monooxygenase activity (molecular function, GO:0004508)
- CYP17A1: enables, ISS

steroid Delta-isomerase activity (molecular function, GO:0004769)
- HSD3B1: enables, ISS

steroid binding (molecular function, GO:0005496)
- ESR1: enables, ISS
- GPER1: enables, ISS
- ESR2: enables, ISS

steroid hormone binding (molecular function, GO:1990239)
- GPER1: enables, ISS

structural constituent of bone (molecular function, GO:0008147)
- BGLAP: enables, ISS

structural constituent of cytoplasmic lattice (molecular function, GO:0140094)
- KHDC3L: enables, ISS

supercoiled DNA binding (molecular function, GO:0097100)
- HMGB1: enables, ISS
- HMGB2: enables, ISS

superoxide dismutase activity (molecular function, GO:0004784)
- SOD2: enables, ISS
- SOD1: enables, ISS

tRNA-specific ribonuclease activity (molecular function, GO:0004549)
- ANG: enables, ISS

testosterone dehydrogenase (NADP+) activity (molecular function, GO:0047045)
- AKR1C1: enables, ISS

thyroid hormone binding (molecular function, GO:0070324)
- CTSH: enables, ISS

toxic substance binding (molecular function, GO:0015643)
- ALB: enables, ISS
- CHRNA7: enables, ISS

trace-amine receptor activity (molecular function, GO:0001594)
- TAAR1: enables, ISS

transcription cis-regulatory region binding (molecular function, GO:0000976)
- PPARG: enables, ISS
- NFKB1: enables, ISS
- MSX1: enables, ISS
- AR: enables, ISS
- NKX3-1: enables, ISS

transcription coactivator activity (molecular function, GO:0003713)
- PPARGC1A: enables, ISS
- MED1: enables, ISS
- BRCA1: enables, ISS

transcription coregulator activity (molecular function, GO:0003712)
- MED1: enables, ISS

transcription corepressor activity (molecular function, GO:0003714)
- MED1: enables, ISS
- HMGA2: enables, ISS
- TBL1Y: enables, ISS

transcription regulator inhibitor activity (molecular function, GO:0140416)
- NKX3-1: enables, ISS

transforming growth factor beta binding (molecular function, GO:0050431)
- TGFB3: enables, ISS
- TGFBR1: enables, ISS

transforming growth factor beta receptor activity, type I (molecular function, GO:0005025)
- TGFBR1: enables, ISS

transforming growth factor beta receptor binding (molecular function, GO:0005160)
- TGFB2: enables, ISS

transmembrane transporter activity (molecular function, GO:0022857)
- SLC22A6: enables, ISS

transmitter-gated monoatomic ion channel activity involved in regulation of postsynaptic membrane potential (molecular function, GO:1904315)
- GRIK1: enables, IDA (occurs in glutamatergic synapse; occurs in retina) PMID:24872565; enables, EXP (occurs in glutamatergic synapse; occurs in retina) PMID:24872565

trimethylamine monooxygenase activity (molecular function, GO:0034899)
- FMO3: enables, ISS

triose-phosphate isomerase activity (molecular function, GO:0004807)
- TPI1: enables, ISS

tryptophan 5-monooxygenase activity (molecular function, GO:0004510)
- TPH2 (Tryptophan 5-hydroxylase 2): enables, ISS

tubulin N-acetyltransferase activity (molecular function, GO:0019799)
- ATAT1: enables, ISS

type 1 melanocortin receptor binding (molecular function, GO:0070996)
- ASIP: enables, ISS

type 1 vasoactive intestinal polypeptide receptor binding (molecular function, GO:0031891)
- VIP: enables, ISS

type I transforming growth factor beta receptor binding (molecular function, GO:0034713)
- TGFB1: enables, ISS
- TGFB3: enables, ISS

type II activin receptor binding (molecular function, GO:0070699)
- MAGI2: enables, ISS

type II transforming growth factor beta receptor binding (molecular function, GO:0005114)
- TGFB1: enables, ISS
- TGFB3: enables, ISS
- TGFB2: enables, ISS

type III transforming growth factor beta receptor binding (molecular function, GO:0034714)
- TGFB1: enables, ISS
- TGFB3: enables, ISS
- TGFB2: enables, ISS

ubiquitin protein ligase activity (molecular function, GO:0061630)
- IRF2BPL: enables, ISS
- PPP1R11: enables, ISS
- RNF39: enables, ISS
- BRCA1: enables, ISS
- TRIM15: enables, ISS
- TRAF6: enables, ISS

ubiquitin-protein transferase activity (molecular function, GO:0004842)
- TRIM5: enables, ISS
- BRCA1: enables, ISS
- TRAF6: enables, ISS

urate transmembrane transporter activity (molecular function, GO:0015143)
- ABCG2: enables, ISS

valine-tRNA ligase activity (molecular function, GO:0004832)
- VARS2 (Valine--tRNA ligase, mitochondrial): enables, ISS

very-low-density lipoprotein particle binding (molecular function, GO:0034189)
- PCSK9: enables, ISS

vinculin binding (molecular function, GO:0017166)
- ACTN1: enables, ISS
- PXN: enables, ISS

virus receptor activity (molecular function, GO:0001618)
- HYAL1: NOT enables, ISS in interaction with taxon 11746
- HYAL2: enables, ISS

voltage-gated calcium channel activity (molecular function, GO:0005245)
- OPRM1: enables, ISS

voltage-gated potassium channel activity (molecular function, GO:0005249)
- KCNMA1: enables, ISS

zinc ion binding (molecular function, GO:0008270)
- DPEP1: enables, ISS
- MME: enables, ISS
- TIMP3 (Metalloproteinase inhibitor 3): enables, ISS
- SOD1: enables, ISS
- CRIP1: enables, ISS
- MT1E: enables, ISS
- MT1G: enables, ISS
